Organism: Mus musculus
Source: MSigDB 2026.2.Mm, Mammalian Phenotype Ontology

Members (5):
- Fam3d (FAM3 metabolism regulating signaling molecule D)
- Ifnar1 (interferon (alpha and beta) receptor 1)
- Morrbid (myeloid RNA regulator of BCL2L11 induced cell death)
- Mospd2 (motile sperm domain containing 2)
- Tmem127 (transmembrane protein 127)

Set: MP_DECREASED_LY6C_HIGH_MONOCYTE_NUMBER
decrease in the number of monocytes that express high levels of Ly6C and low MHC class II that represent a subset of circulating inflammatory monocytes that are recruited to infected or inflamed tissues
Exact source: MP:0013023
